glycine secretion, neurotransmission
Rattus norvegicus, Gene Ontology annotations

The controlled release of glycine by a cell, in which glycine acts as a neurotransmitter.

Identifier: GO:0061537
Parent terms: is a neurotransmitter secretion; is a glycine secretion; part of synaptic transmission, glycinergic
Aspect: biological process
Evidence codes: ISO sequence orthology

Genes annotated directly (1):
- Slc6a9 (solute carrier family 6 member 9): acts upstream of or within, ISO
